Organism: Saccharomyces cerevisiae S288C
Source: Saccharomyces Genome Database phenotype annotations

Genes whose perturbation gives this phenotype (4):
- GND1 (phosphogluconate dehydrogenase (decarboxylating) GND1): null, classical genetics, high sensitivity to allyl alcohol relative to wt but less severe than the zwd1 null mutant in cultur PMID:41009611
- GND2 (phosphogluconate dehydrogenase (decarboxylating) GND2): null, classical genetics, slightly increased sensitivity to allyl alcohol relative to wt in culture PMID:41009611
- SOD1 (superoxide dismutase SOD1): null, classical genetics, significant growth inhibition; addition of 0.1 mM pyrazole, a competitive inhibitor of alcohol dehyd PMID:36614102
- ZWF1 (glucose-6-phosphate dehydrogenase): null, classical genetics, significant growth inhibition and failure to reach the plateau phase at 0.3 mM in contrast to wt whe PMID:41009611

Phenotype: resistance to chemicals: decreased (allyl alcohol)
Parent terms: is a resistance to chemicals: decreased
